GOBP_NEGATIVE_REGULATION_OF_ACTIVIN_RECEPTOR_SIGNALING_PATHWAY
Mus musculus, MSigDB 2026.2.Mm, GO biological process

negative regulation of activin receptor signaling pathway

Exact source: GO:0032926

Members (18):
Inha, Smad6, Inhba, Lemd3, Cer1, Mir210, Ski, Fstl3, Lefty1, Igsf1, Smad7, Dact2, Smurf1, Fst, Dand5, Magi2, Acvr1, Synj2bp
